GO term: transcription elongation factor complex
Species: Schizosaccharomyces pombe
Database: Gene Ontology annotations
Description: Any protein complex that interacts with RNA polymerase II to increase (positive transcription elongation factor) or reduce (negative transcription elongation factor) the rate of transcription elongation.
Identifier: GO:0008023
Parent terms: is a nuclear protein-containing complex; part of nucleoplasm
Child terms with annotated genes: cyclin/CDK positive transcription elongation factor complex (5); Cdc73/Paf1 complex (5); DSIF complex (2); super elongation complex (3); FACT complex (2); elongin complex (2)
Aspect: cellular component
Evidence codes: IBA biological aspect of ancestor

Genes annotated directly (3):
- eaf1 (RNA polymerase II transcription elongation factor Eaf1): part of, IBA
- SPOM_SPAC1B3.02C (Elf1 family transcription elongation factor): part of, IBA
- spt6 (transcription elongation factor Spt6): part of, IBA

Further genes annotated to more specific terms (18):
cdc73, lsg1, pof4, pob3, ebp1, lsc1, pch1, ell1, prf1, lsk1, elc1, spt16, spt4, paf1, leo1, tpr1, spt5, cdk9
